Cajal body
Mus musculus, Gene Ontology annotations

A class of nuclear body, first seen after silver staining by Ramon y Cajal in 1903, enriched in small nuclear ribonucleoproteins, and certain general RNA polymerase II transcription factors; ultrastructurally, they appear as a tangle of coiled, electron-dense threads roughly 0.5 micrometers in diameter; involved in aspects of snRNP biogenesis; the protein coilin serves as a marker for Cajal bodies. Some argue that Cajal bodies are the sites for preassembly of transcriptosomes, unitary particles involved in transcription and processing of RNA.

Identifier: GO:0015030
Synonyms: coiled body
Parent terms: is a nuclear ribonucleoprotein granule
Aspect: cellular component
Evidence codes: IBA biological aspect of ancestor; IDA direct assay; IEA electronic annotation; ISO sequence orthology; ISS sequence or structural similarity

Genes annotated directly (15):
- Wrap53 (WD repeat containing, antisense to Trp53): is active in, IBA | located in, ISS; IEA; ISO
- Fbll1 (fibrillarin-like 1): is active in, IBA
- Dkc1 (dyskeratosis congenita 1, dyskerin): located in, IDA PMID:23726835; IEA; ISO
- Prpf31 (pre-mRNA processing factor 31): located in, IEA; ISO PMID:11867543
- Coil (coilin): is active in, IBA | located in, IDA PMID:11470819; IDA PMID:7768196; IEA; ISO
- Zfp473 (zinc finger protein 473): located in, ISS; ISO
- Lsm10 (U7 snRNP-specific Sm-like protein LSM10): located in, ISS; IEA; ISO; ISO PMID:11574479
- Smn1 (survival motor neuron 1): is active in, IBA | located in, IDA PMID:24067532; ISS; IEA; ISO
- Oip5 (Opa interacting protein 5): located in, IEA; ISO PMID:17284516
- Nolc1 (nucleolar and coiled-body phosphoprotein 1): located in, IDA PMID:11470819
- Fbl (fibrillarin): is active in, IBA | located in, IDA PMID:7768196; ISO; IEA
- Sart3 (squamous cell carcinoma antigen recognized by T cells 3): located in, IDA PMID:12578909; IEA; ISO
- Uspl1 (ubiquitin specific peptidase like 1): is active in, IBA | located in, ISS; IEA; ISO
- Toe1 (target of EGR1, member 1 (nuclear)): is active in, IBA | located in, IEA; ISO
- Zpr1 (ZPR1 zinc finger): is active in, IBA | located in, IDA PMID:15767679; IDA PMID:22422766; ISS; IEA; 1 more

Genes annotated directly: located in, IEA; ISO (10):
Angel2, Cdk2, Ice1, Nop58, Prpf3, Prpf4, Sart1, Sir2l1, Snrpc, Srrm2

Genes annotated directly: located in, ISO (5):
Eftud2 Ewsr1 Fmr1 Gemin4 Hnrnpa2b1

Genes annotated directly: located in, ISS; IEA; ISO (11):
Ell, Vrk1, Ak6, Lsg1, Isg20, Hinfp, Npat, Ice2, Zc3h8, Ush1g, Habp4

Genes annotated directly: located in, IEA (50):
- Gm25443 (predicted gene, 25443)
- Gm23386 (predicted gene, 23386)
- Gm25967 (predicted gene, 25967)
- Gm25058 (predicted gene, 25058)
- Hmbox1 (homeobox containing 1)
- Gm25624 (predicted gene, 25624)
- Gm23442 (predicted gene, 23442)
- Nhp2 (NHP2 ribonucleoprotein)
- Xpo1 (exportin 1)
- Phax (phosphorylated adaptor for RNA export)
- Gm26489 (predicted gene, 26489)
- Gm23751 (predicted gene, 23751)
- Garin3 (golgi associated RAB2 interactor 3)
- Gm24289 (predicted gene, 24289)
- Mir3069 (microRNA 3069)
- Hspb7 (heat shock protein family B (small) member 7)
- Gm22728 (predicted gene, 22728)
- Scarna8 (small Cajal body-specific RNA 8)
- Gm26183 (predicted gene, 26183)
- Gm23557 (predicted gene, 23557)
- Gar1 (GAR1 ribonucleoprotein)
- Gm25388 (predicted gene, 25388)
- Gm22387 (predicted gene, 22387)
- Gm23105 (predicted gene, 23105)
- Gm23505 (predicted gene, 23505)
- Gm24143 (predicted gene, 24143)
- Rdm1 (RAD52 motif 1)
- Gm23119 (predicted gene, 23119)
- Mir1843b (microRNA 1843b)
- Gm24718 (predicted gene, 24718)
- Gm22944 (predicted gene, 22944)
- Scarna3b (small Cajal body-specific RNA 3B)
- Ddx46 (DEAD box helicase 46)
- Tgs1 (trimethylguanosine synthase 1)
- Mir1843a (microRNA 1843a)
- Eaf1 (ELL associated factor 1)
- Scarna13 (small Cajal body-specific RNA 13)
- Gm22433 (predicted gene, 22433)
- Gm22767 (predicted gene, 22767)
- Gm25913 (predicted gene, 25913)
- Gm26347 (predicted gene, 26347)
- Gm22442 (predicted gene, 22442)
- Scarna17 (small Cajal body-specific RNA 17)
- Scarna3a (small Cajal body-specific RNA 3A)
- Smndc1 (survival motor neuron domain containing 1)
- Gm24644 (predicted gene, 24644)
- Gm25492 (predicted gene, 25492)
- Nop10 (NOP10 ribonucleoprotein)
- Arih1 (ariadne RBR E3 ubiquitin protein ligase 1)
- Frg1 (FSHD region gene 1)
